Gene list: 11920564-Table4
Species: Homo sapiens
Database: Harmonizome dataset GeneSigDB Published Gene Signatures
Study: PMID:11920564
Link: http://genesigdb.org/genesigdb/signaturedetail.jsp?signatureId=11920564-Table4
Set type: PubMedID
Association: gene-PubMedID associations by PubMedID of publication reporting gene signature
Measurement: association by data aggregation

Genes (36):
- BLK (BLK proto-oncogene, Src family tyrosine kinase)
- BTG1 (BTG anti-proliferation factor 1)
- CBLB (Cbl proto-oncogene B)
- CCL22 (C-C motif chemokine ligand 22)
- CCR7 (C-C motif chemokine receptor 7)
- CD22 (CD22 molecule)
- CD6 (CD6 molecule)
- CR2 (complement C3d receptor 2)
- CYP1B1 (cytochrome P450 family 1 subfamily B member 1)
- FGR (FGR proto-oncogene, Src family tyrosine kinase)
- FYN (FYN proto-oncogene, Src family tyrosine kinase)
- GEM (GTP binding protein overexpressed in skeletal muscle)
- GPR183 (G protein-coupled receptor 183)
- HCK (HCK proto-oncogene, Src family tyrosine kinase)
- HSPB1 (heat shock protein family B (small) member 1)
- IL12RB2 (interleukin 12 receptor subunit beta 2)
- IL18R1 (interleukin 18 receptor 1)
- IL23A (interleukin 23 subunit alpha)
- INSR (insulin receptor)
- ITGB1 (integrin subunit beta 1)
- JUND (JunD proto-oncogene, AP-1 transcription factor subunit)
- LILRA2 (leukocyte immunoglobulin like receptor A2)
- MEF2C (myocyte enhancer factor 2C)
- NRIP1 (nuclear receptor interacting protein 1)
- PIK3CA (phosphatidylinositol-4,5-bisphosphate 3-kinase catalytic subunit alpha)
- POU2AF1 (POU class 2 homeobox associating factor 1)
- PTK2 (protein tyrosine kinase 2)
- PTPRC (protein tyrosine phosphatase receptor type C)
- RAB27A (RAB27A, member RAS oncogene family)
- RAB33A (RAB33A, member RAS oncogene family)
- RHOC (ras homolog family member C)
- STAT5A (signal transducer and activator of transcription 5A)
- TCF3 (transcription factor 3)
- TCF7 (transcription factor 7)
- TEAD4 (TEA domain transcription factor 4)
- ZNF217 (zinc finger protein 217)
